Organism: Homo sapiens
Source: Harmonizome dataset GeneRIF Biological Term Annotations
Set type: biological term
Association: gene-biological term associations from literature-supported statements describing functions of genes
Measurement: association by literature curation

Genes (18):
PLK3, TNFRSF12A, ERBB2, MYOC, ICMT, THBS1, PLK2, INHA, EGFR, OS9, HSPA5, SYVN1, HSP90B1, TLR4, EIF2AK2, SEL1L, CSNK2A1, HSPA9

Gene list: grp94
